# CSNK1G3 (casein kinase 1 gamma 3)

Organism: Homo sapiens
Source: KEA3, ARCHS4.coexp library
Content: genes co-expressed with the kinase across public RNA-seq samples

Co-expressed genes (300):
AASDHPPT, ABCE1, ABI2, ADAM10, AEBP2, AGGF1P6, AP3S1, AQR, ARB2A, ARF4, ARHGAP12, ARHGAP5, ARL5B, ARMC1, ASCC3, ATAD1, ATE1, ATRX, AZIN1, BAG4, BARD1, BBS7, BCAT1, BCLAF1, BIRC2,
BIRC6, BRWD1, BTF3L4, BZW1, CACUL1, CALM2, CAND1, CAPRIN1, CAPZA2, CCNG1, CD2AP, CDC42BPA, CEP350, CFAP97, CHD9, CIBAR1, CLDN12, CLIC4, CNIH1, COPB1, COPB2, COPS2, COPS8, CREB1, CSE1L,
CSNK1A1, CSRNP3, CTNNB1, CUL5, CXADR, CYP51A1, DCAF13, DCUN1D1, DNAJA1, DNAJA2, DR1, DSTN, DZIP3, ECT2, EID1, EIF2A, EIF2S1, EIF3E, EIF4E, EIF4G2, ENAH, EPB41L5, ERBIN, ERCC6L2, ERGIC2,
ETNK1, EXOC5, FAM135A, FASTKD2, FEM1B, FER, FNBP1L, FNDC3A, FOXN2, FRS2, FUBP1, G3BP1, G3BP2, GDI2, GFPT1, GNAI1, GNAI3, GNG12, GNG2, GOLT1B, GPBP1, GPX8, GSKIP, GSTA4, GTF2E1,
HDAC2, HIGD1A, HLTF, HNRNPLL, HSPA13, IER3IP1, ITGB1, KIF20B, KIF2A, KIF5B, KRR1, KTN1, LANCL1, LARP4, LARS1, LCOR, LCORL, LIN7C, LNPK, LYPLA1, LYSMD3, MAN1A2, MAP4K5, MAPK1IP1L, MAPK6,
MARCHF6, MARCHF7, MIB1, MIER1, MINDY3, MKLN1, MLLT11, MMADHC, MOB4, MORF4L1, MORF4L2, MRPL42, MTMR2, MTMR6, MTRNR2L1, MTRNR2L12, MTRNR2L8, N4BP2, NAA15, NAE1, NAP1L1, NCKAP1, NDUFA5, NEMF, NOC3L,
NRAS, NREP, NRSN1, NUDCD1, NUDT11, NUDT21, NUP155, OBI1, OPA1, OR8J1, OSBPL8, OSTC, PAFAH1B2, PAIP1, PAIP2, PALS1, PANK3, PAPOLA, PAWR, PCMTD1, PCNP, PDCD10, PDS5B, PFN2, PGAP1,
PGGT1B, PGM3, PHACTR2, PHF3, PHF6, PHTF2, PJA2, PKN2, PPIL4, PPIP5K2, PPP1CB, PPP6R3, PRELID3B, PRKAR1A, PRKCI, PSMA3, PSMD10, PTBP2, PTGES3, PTK2, PTP4A1, PTPRG, QSER1, RAB11A, RAB18,
RAB1A, RAB3GAP1, RAB6A, RALGAPA1, RB1CC1, RDX, REEP3, RIF1, RLF, RLIM, RO60, RSL24D1, SACS, SAR1A, SCAF8, SCOC, SCYL2, SDAD1, SEPTIN10, SEPTIN7, SERINC1, SGCE, SIKE1, SINHCAF, SKA2,
SKIC3, SKIL, SKP1, SLC25A46, SLC35F5, SLC38A2, SLC39A10, SLC4A7, SLK, SMARCA5, SMARCAD1, SMC3, SPAST, SPIN1, SRP9, STAG1, STMN1, STRN3, STYX, SUCO, SUMO1, SUMO2, TASOR, TBL1XR1, TBPL1,
TCEAL8, TJP1, TLK1, TMED7, TMEM167A, TMEM263, TMEM33, TMTC3, TMX1, TNPO1, TRIM23, TRIP11, TSN, TSPYL1, TUSC3, TWF1, U2SURP, UBA6, UBE2D3, UBLCP1, UFM1, UGGT2, USO1, USP34, USP45,
USP47, VBP1, VEZT, VMA21, VPS26A, VPS37A, WDR41, YES1, YWHAQ, YWHAZ, ZBTB41, ZDBF2, ZDHHC17, ZDHHC21, ZMPSTE24, ZNF281, ZNF292, ZNF322, ZNF460, ZNF518A, ZNF518B, ZNF644, ZNF708, ZNF770, ZZZ3
